Regulator (lncRNA or gene): MEG8 (maternally expressed 8, small nucleolar RNA host gene)
Species: Homo sapiens
Database: LncTarD

Positively regulated targets (3):
- Notch: Hemangioma, ceRNA(miR-495), apoptosis process(+);cell invasion(-);cell proliferation(-); PMID 34713294
- NOTCH2 (notch receptor 2): Hemangioma, ceRNA(miR-497-5p), cell proliferation(+); PMID 33839417
- PPARA (peroxisome proliferator activated receptor alpha): Atherosclerosis, ceRNA(miR-181a), cell proliferation(+);cell migration(+);apoptosis process(+); PMID 30670309
